Organism: Homo sapiens
Source: ChEA3, ARCHS4 co-expression library
Content: the 300 genes whose expression follows the factor's most closely across public RNA-seq samples

Co-expressed genes (300):
DSG1, B2M, CD6, BTG1, ARAP2, DSC1, CDC42SE2, CD3E, KRT77, CD5, FLG2, DSC3, CD28, IL7R, PTPRC, FLG, SARAF, TSC22D3, CLEC2B, SERPINA12, MGAT4A, AADACL2, CD247, PIK3IP1, TNFAIP3,
CYLD, ICOS, ITPR1, PIK3R1, GVINP1, CD96, GNG13, CYTIP, ITK, ZAP70, TRIM22, PVALB, CYTH1, RBL2, SH2D2A, LEPROTL1, ERN1, SPOCK2, ETS1, RHOH, BMAL1, P2RY8, ALDOC, S1PR1, PCP2,
SNRK, FYN, KDM7A, GPRIN3, CD3D, LRRC8C, CA8, PCP4, PRKCH, RNF125, TRAT1, CALB1, RASSF5, CLEC2A, CXCR4, ATM, GLTP, STK4, KMT2E, PCED1B, CASP8, WHAMM, PARP8, RASGRP1, BPIFC,
KRT2, STK17B, IKZF1, RNF166, TRBC2, HLA-H, SLFN12L, STK17A, TMEM45A, RNF19A, P2RY10, LAT, BCL11B, TRAC, SH2D1A, XRN1, SYNE2, TRPC3, NR3C1, KLF3, PDCD4, ABLIM1, TGFBR3, FYB1, PPP3CC,
POF1B, LCK, IRF1, PNRC1, MBNL1, PYHIN1, TNFRSF25, CDC14A, RASA2, SERPINB13, NLRC3, LCE1E, TAGAP, GAN, NLRP1, MAP3K1, HAUS3, NCCRP1, AHCY, SMG1P1, TCF7, CFLAR, OXNAD1, SERPINB12, SLFN5,
CCSER2, SYNE1, GZMM, HCG4P3, DOCK10, CNOT6L, HELB, DAZAP2, CRYBG1, HERC1, HNRNPAB, CCDC88C, TTC39B, SP100, ITGAL, LCE6A, CERS3, ANKRD44, ASPRV1, TRAF3IP3, HLA-E, GJA1, KLRB1, IL16, EMB,
IL2RG, TC2N, ARHGAP15, DUSP2, LNPEP, RESF1, TMC8, WFDC5, UTRN, HAL, LCP2, CD2, ZC3H12D, USP3, TRBV7-8, GPR174, PTPRCAP, SMCHD1, PPP2R5C, BTN3A1, TBC1D10C, ITM2B, JUNB, CD3G, GPR65,
HLA-J, ACAP1, AKNA, RCAN3, TUBB, FAM25G, JPT2, CAMK4, TCAF2, PRKCQ, AKAP13, TRBC1, PER1, CLIP4, PHF11, ITGA4, CD52, CCR4, MTND6P16, BLTP1, CD7, PHB1, KLF12, MTND6P17, N4BP2L2,
PAICS, PTPRR, CCT3, STAT4, PPP1R16B, PCMTD1, CD48, MPP7, HDGF, PYCR1, CCT5, PLA2G4D, LRRC59, NLRC5, SPINK5, LCE5A, CDK17, ATP11B, LY9, YWHAE, ARRDC2, IL10RA, SEPTIN1, PBX4, ARID4B,
TRAV8-6, WIPF1, GRID2, ADD3, SMG1, ITSN2, RASAL3, EPC1, PHC3, SYTL3, KAT6A, SSRP1, LIME1, NT5DC2, PERP, ARHGEF3, RNF149, CREBRF, ZNF101, CTNNA1, LMNB2, ENDOU, KRT1, HERPUD2, ARHGDIB,
TMEM212, HLA-W, SPATA13, SKAP1, NME4, CLEC2D, ANKRD12, RALGAPA1, YPEL5, DOCK8, TPX2, FLT3LG, GSDMA, ZNF800, TRIM28, RGCC, RPS2P24, PGD, OPTN, NME2, ZFP36, TCP11L2, PCGF5, ABI1, CCT6A,
EIF1, BTBD8, RCC2, GIMAP4, PDE4D, ELF1, NME1, SAE1, KCNA3, KLHL24, CA5B, PPP1R2, ABCA12, TUBA1B, IMPDH2, ATP9B, VPS13C, SLA, SUN2, NACC1, DGKA, CD69, TRAF7, PAG1, KLF6

Transcription factor: RORA (RAR related orphan receptor A)
